# Intracranial Meningioma

Organism: Homo sapiens
Source: DisGeNET, curated associations
Class: Neoplastic Process

Associated genes (12):
- NF2 (NF2, moesin-ezrin-radixin like (MERLIN) tumor suppressor): score 0.40; CTD; 1 papers
- PTEN (phosphatase and tensin homolog): score 0.40; CTD; 1 papers
- AKT1 (AKT serine/threonine kinase 1): score 0.30; CTD; 1 papers
- ALAD (aminolevulinate dehydratase): score 0.30; CTD; 1 papers
- CST3 (cystatin C): score 0.30; CTD; 1 papers
- CSTB (cystatin B): score 0.30; CTD; 1 papers
- CTSL (cathepsin L): score 0.30; CTD; 1 papers
- HES1 (hes family bHLH transcription factor 1): score 0.30; CTD; 1 papers
- PGR (progesterone receptor): score 0.30; CTD; 3 papers
- SMO (smoothened, frizzled class receptor): score 0.30; CTD; 1 papers
- MLLT10 (MLLT10 histone lysine methyltransferase DOT1L cofactor): score 0.30; CTD; 1 papers
- BAP1 (BRCA1 associated deubiquitinase 1): score 0.30; CTD; 1 papers

UMLS: C0349604
